Organism: Caenorhabditis elegans
Source: WormEnrichr library GO Molecular Function GeneRIF
Set type: genes linked to the term through PubMed papers that mention both

Genes (21):
pcm-1 mes-2 dpy-21 mes-4 strm-1 dpy-30 prmt-9 pgl-3 pmt-1 set-2 hpl-1 prmt-7 morc-1 prmt-5 pgl-1 daf-16 hen-1 ash-2 met-1 sepa-1 set-1

Gene list: methyltransferase activity (GO:0008168)
